Organism: Xenopus tropicalis
Source: Xenbase phenotype annotations

Genes whose perturbation gives this phenotype (1):
- arid4a (AT-rich interaction domain 4A): morpholino injection PMID:17112317

Phenotype: abnormal development of blastopore
An abnormal development of the blastopore.
Identifier: XPO:0132199
